Organism: Homo sapiens
Source: miEAA, NPInter precursor

microRNAs (1):
- hsa-mir-1301

microRNA set: POLR3H
